Organism: Danio rerio
Source: Gene Ontology annotations
Aspect: cellular component
Evidence codes: IBA biological aspect of ancestor

Genes annotated directly: is active in, IBA (7):
osbp2a osbp2b osbpl1a osbpl2a osbpl2b osbpl3b osbpl6

Further genes annotated to more specific terms (1):
- dgat2 (diacylglycerol O-acyltransferase 2)

GO term: perinuclear endoplasmic reticulum
The portion of endoplasmic reticulum, the intracellular network of tubules and cisternae, that occurs near the nucleus. The lumen of the perinuclear endoplasmic reticulum is contiguous with the nuclear envelope lumen (also called perinuclear space), the region between the inner and outer nuclear membranes.
Identifier: GO:0097038
Synonyms: perinuclear ER
Parent terms: is a cellular anatomical structure; part of endoplasmic reticulum; part of perinuclear region of cytoplasm
Child terms with annotated genes: perinuclear endoplasmic reticulum membrane (1)
